proton-transporting ATP synthase complex assembly
Nakaseomyces glabratus CBS 138, Gene Ontology annotations

The aggregation, arrangement and bonding together of a proton-transporting ATP synthase (also known as F-type ATPase), a two-sector ATPase found in the inner membrane of mitochondria and chloroplasts, and in bacterial plasma membranes.

Identifier: GO:0043461
Synonyms: F-type ATPase complex assembly
Parent terms: is a proton-transporting two-sector ATPase complex assembly
Aspect: biological process
Evidence codes: IEA electronic annotation

Genes annotated directly (1):
- CAGL0G07513g: acts upstream of or within, IEA
